GO term: RPB4-RPB7 complex
Species: Saccharomyces cerevisiae S288C
Database: Gene Ontology annotations
Description: A protein complex that cycles between the nucleus where it is part of the RNA polymerase II and the cytoplasmic mRNA processing body where it mediates the two major cytoplasmic mRNA decay pathways.
Identifier: GO:1990328
Parent terms: is a intracellular protein-containing complex
Aspect: cellular component
Evidence codes: IPI physical interaction

Genes annotated directly (2):
- RPB4 (DNA-directed RNA polymerase II subunit RPB4): part of, IPI PMID:15591044
- RPB7 (DNA-directed RNA polymerase II subunit RPB7): part of, IPI PMID:15591044
